Organism: Schizosaccharomyces pombe
Source: PomBase single-locus phenotype annotations

Genes whose perturbation gives this phenotype (1):
- did4 (ESCRT-III subunit protein DID4): did4delta (deletion, microscopy) PMID:37783794

Phenotype: decreased protein localization tomitotic spindle pole body during G1/S
A cell phenotype observed in the vegetative growth phase of the life cycle in which the localization of a protein to the mitotic spindle pole body is decreased during G1/S ofinterphase.
Identifier: FYPO:0008135
Parent terms: is a decreased protein localization to mitotic spindle pole body during interphase
